# sulfasalazine

Organism: Homo sapiens
Source: DSigDB
Evidence: text mining of abstracts

Genes named with it (24):
- IL10 (interleukin 10): PMID 23771723, 24070048, 21749393, 21890516, 21198552, 23761791
- ICAM1 (intercellular adhesion molecule 1): PMID 20496733, 20496733, 20823682, 23185765, 23453305, 23395625
- CCK (cholecystokinin): PMID 19693652, 19693652, 19693652, 19693652, 19693652
- ABCG2 (ATP binding cassette subfamily G member 2 (JR blood group)): PMID 22785334, 22869929, 21440623, 23686319, 19944137, 23711386
- LDHA (lactate dehydrogenase A): PMID 21185828, 24941292, 24126114, 23538025, 24269623
- IL6 (interleukin 6): PMID 22574605, 22574605, 23950588, 23352506, 21070844, 21070844
- CDT1 (chromatin licensing and DNA replication factor 1): PMID 23686319, 23686319, 19853032, 20071452, 20071452, 20071452
- TNF (tumor necrosis factor): PMID 20496733, 22337244, 23083753, 20073999, 23071213, 22548502
- IRF6 (interferon regulatory factor 6): PMID 24189499, 20884048, 24502806, 21345290, 24495471, 21198552
- MPO (myeloperoxidase): PMID 24616646, 24616646, 22956243, 23950588, 21091252, 24403663
- EREG (epiregulin): PMID 20863448, 23588939, 20112368, 20112368, 20237931, 21608215
- NFKB2 (nuclear factor kappa B subunit 2): PMID 20567622, 22496207, 24273977, 20195240, 24269623
- NFKB1 (nuclear factor kappa B subunit 1): PMID 20823682, 19859796, 24273977, 20195240, 20103633, 20806430
- PITX1 (paired like homeodomain 1): PMID 24378738, 22772319, 20863448, 23803306, 20237931, 21048390
- NPHS1 (NPHS1 adhesion molecule, nephrin): PMID 21889337, 24094812, 24708874, 23848514, 20567622, 23999057
- ACR (acrosin): PMID 21623000, 21794790, 24113730, 23352953, 24231065
- ABCC2 (ATP binding cassette subfamily C member 2): PMID 21440623, 19944137, 23738731, 19853032, 20071452, 22083890
- MTX1 (metaxin 1): PMID 23634781, 23497111, 22166255, 21794790, 21044434, 20235210
- ISYNA1 (inositol-3-phosphate synthase 1): PMID 22248180, 20921975, 24941292, 24126114, 23538025, 22476587
- CYREN (cell cycle regulator of NHEJ): PMID 22440819, 21372193, 23559648, 21551507, 21988214, 24741443
- GPX1 (glutathione peroxidase 1): PMID 22562255, 24238102, 20921975, 23538025, 22476587
- CHUK (component of inhibitor of nuclear factor kappa B kinase complex): PMID 23197404, 22340218, 24808841, 22761874, 20823682, 20195240
- TAOK1 (TAO kinase 1): PMID 20823682, 23352506, 21492457, 23250811, 20404837, 20103633
- OPTN (optineurin): PMID 20071452, 22119283, 24273977, 24273977, 24502806, 20195240
